Transcription factor: ZNF157 (zinc finger protein 157)
Species: Homo sapiens
Database: ChEA3 tissue library, retina
Content: genes co-expressed with the factor in samples of this tissue

Co-expressed genes (300):
ZFP82 RP11-1109M24.14 TRPC6P1 HSD3B1 FAM227B AC004381.8 GOLGA6A HNRNPA1P73 MTND2P21 OR10G3 AC115115.4 ADAM2 MTND1P11 GGT3P PYHIN5P OR4C5 RAB6C-AS1 CSTL1 FAM221B CXorf51B RP11-15J23.1 HMGB1P32 MTND2P24 FOXI2 TERB1
SFT2D3 ZNF440 NBPF6 GALNTL5 CRTAM SLC36A3 TRPV6 HNRNPA3P11 PTCHD1 OR5I1 RP11-60C6.3 TRBV7-3 TLX1 MTND3P2 RP11-15B24.5 GRID1 SSX2B CTD-2132H18.5 GOLGA6L1 HTR3A OR4K3 OR10H3 CCDC63 ZNF345 AKAP4
OR4C7P SLC15A1 RPL34P3 MTCO1P9 MTND5P7 OR7E11P OR7E115P AC015922.5 HLA-DRB6 LRRC37A11P CFAP97D1 MTCYBP3 DNM1P34 TCAM1P GOLGA8IP OR52W1 OTOG RP11-294C11.8 CYP2A6 OR1L8 KRTAP21-4P RP11-30P21.2 ANP32D ADAM18 AL121578.7
SPATA31G1 OR52A1 MTCYBP11 RP11-797H7.1 LILRB5 OVCH1 SLC7A9 KRT126P GFRAL HNRNPA3P4 NLRP12 MTND3P25 RP11-548K12.2 OR1J1 AKR1B10P2 MTND6P2 FCRL4 MTCO3P5 C8A ANTXRL MTCO2P9 SLC2A9 ACSM3 EXD1 BEND2
MTCO3P42 RP1-130L23.1 PARP11 MS4A1 MTND6P10 GOLGA2P9 RP11-726G23.12 LPAR5 RPS2P45 TBC1D21 MUC2 AC110926.4 RP11-536C10.13 KLK4 OR2M7 MTCO2P17 RP11-16E18.1 DDX3P3 DEFB129 MTCO1P48 ZNF479 OR4A2P DMBT1L1 GAGE1 MTND3P3
TNFSF14 GAGE2A CYP2A13 CCR6 C11orf40 RP11-304C12.4 BPIFA3 KYNUP3 FAM182B BP-2189O9.2 GEMIN6 MTND5P19 MTND4P26 ASGR2 SGSM1 FNDC7 G6PC1 POU2AF3 RP11-526D8.7 CASP1P2 APOC4-APOC2 SRRM1P3 ADIPOQ HSPA8P13 CCR5
KRTAP6-3 NR1H4 CYP3A43 TRBV14 F9 SPATA31C1 UGT3A1 RP11-403F21.4 GLULP3 UBE2L5 AC098614.3 SPATA31A7 ABCC6P2 RP11-463C8.5 TSGA13 RP1-223H12.5 C8orf74 TNNI3 ACSM5 SERPINB4 OR4K8P TRIM72 AC079325.6 SSX1 FPR2
LINC03042 RP11-226P1.1 NPIPB11 OR10Q2P CASP5 AC107081.1 RP11-1016B18.1 PTPN7 IGHVII-44-3 PRR30 PRPF19P1 AXDND1 CD200R1L RP11-88L20.1 PIK3R6 SPZ1 RP11-69H7.2 GOLGA6D MTATP6P13 ACTR3B ITPRID1 FAM27D1 MTND2P22 RP11-461G12.2 KIR2DS2
CFHR5 RP11-344N17.15 RP11-652G5.1 AC007204.3 SCGB2A2 ERP27 ADAM20P1 DAO CTD-3105H18.14 KLF17 TPRG1 RP11-189G24.2 FAM9B AC016629.7 XXBAC-BPG637J10.3 RP11-654F3.1 MYOM2 PATE3 SOST DPEP2 GRAP2 IGHVII-20-3 RP11-432M8.5 ICOS IPCEF1
A1CF RP11-81A1.8 GRIP2 MTND2P15 HNRNPA3P2 CYP2C18 ALLC IQCH MTND3P7 TRIM51FP GABRA2 STOML1 RP11-760D2.13 AC004019.10 SLC5A12 CD1B MTCO2P1 CTD-3051L14.14 RP11-401E5.2 SPACA7 CH17-132F21.4 ZNF611 TRPV5 OR11H13P MAGEA11
FTLP6 DMC1 LA16C-60G3.7 AC010967.1 OR2B11 RP11-17M15.2 CDC27P3 CAGE1 COX6CP15 SEMG2 VIL1 KLK1 MTCO2P18 RP11-163O19.16 RP4-710L4.2 AC113618.2 RP11-647P12.2 BPIFA4P SCUBE2 RP11-119H12.3 MTND4P10 MTND2P33 SLC15A5 PBOV1 RP11-79M21.3
RP4-801G22.3 MYBPC2 OR5BE1P MTND1P18 CTD-2014N11.3 HIGD1AP13 TEKT3 RP11-548K12.1 CTD-2613O8.1 LY6G6C RP11-666A1.7 UGT1A7 PRAMEF20 GABRA6 OR5B1P RP11-169K17.2 MTND1P14 OR4C3 AC092933.4 MTCO3P22 NF1P10 CYP4F62P CLCN1 CLEC6A MTND2P39
